phagocytic vesicle
Macaca mulatta, Gene Ontology annotations

A membrane-bounded intracellular vesicle that arises from the ingestion of particulate material by phagocytosis.

Identifier: GO:0045335
Synonyms: phagosome
Parent terms: is a endocytic vesicle
Child terms with annotated genes: phagocytic vesicle membrane (64); early phagosome (10); phagolysosome (2)
Aspect: cellular component
Evidence codes: IBA biological aspect of ancestor; IEA electronic annotation

Genes annotated directly (7):
- MPO (myeloperoxidase): is active in, IEA
- RAB11FIP5 (RAB11 family interacting protein 5): is active in, IBA
- RAB34 (RAB34, member RAS oncogene family): is active in, IBA | located in, IEA
- RAB7A (RAB7A, member RAS oncogene family): located in, IEA | is active in, IBA
- RAB7B (RAB7B, member RAS oncogene family): located in, IEA | is active in, IBA
- RAB9A (RAB9A, member RAS oncogene family): is active in, IBA | located in, IEA
- RAB9B (RAB9B, member RAS oncogene family): located in, IEA | is active in, IBA

Genes annotated directly: located in, IEA (51):
ABCA1, ACTG1, AMBRA1, ANXA11, APPL1, APPL2, BECN1, CDC42, CDC42EP4, CLCN3, CORO1A, CTSS, FMNL1, GSN, KIF5B, LRRK2, MTOR, NOD1, NOD2, PIK3C3, PLD4, RAB11A, RAB11B, RAB14, RAB20,
RAB22A, RAB23, RAB31, RAB38, RAB39A, RAB43, RAB8A, RAB8B, SCIMP, SNX3, SRGAP2, STX8, STXBP2, STXBP3, STXBP4, SYT11, TCIRG1, TLR9, UNC93B1, UVRAG, VAMP4, VIM, VPS26B, WAS, ZDHHC5,
ZYX

Further genes annotated to more specific terms (51):
- SLC9A9 (solute carrier family 9 member A9)
- MAMU-B18 (major histocompatibility complex, class I, B)
- SLC48A1 (solute carrier family 48 member 1)
- PIP4P1 (phosphatidylinositol-4,5-bisphosphate 4-phosphatase 1)
- PIP4P2 (phosphatidylinositol-4,5-bisphosphate 4-phosphatase 2)
- LOC721575 (HLA class I histocompatibility antigen, B-39 alpha chain)
- ADAM8 (ADAM metallopeptidase domain 8)
- LAMP2 (lysosomal associated membrane protein 2)
- MAMU-A3 (major histocompatibility complex, class I, A)
- LOC106996676 (HLA class I histocompatibility antigen, B-46 alpha chain-like)
- LOC719702 (HLA class I histocompatibility antigen, B-46 alpha chain-like)
- TAPBP (TAP binding protein)
- MAMU-A (major histocompatibility complex, class I, A)
- SLC11A1 (solute carrier family 11 member 1)
- VAMP7 (vesicle associated membrane protein 7)
- OCRL (OCRL inositol polyphosphate-5-phosphatase)
- LOC720351 (HLA class I histocompatibility antigen, B-27 alpha chain-like)
- TLR2 (toll like receptor 2)
- SYK (spleen associated tyrosine kinase)
- LOC723473 (patr class I histocompatibility antigen, B-1 alpha chain-like)
- HVCN1 (hydrogen voltage gated channel 1)
- DNM2 (dynamin 2)
- SYT7 (synaptotagmin 7)
- MAMU-F (major histocompatibility complex, class I, F)
- LOC715737 (HLA class I histocompatibility antigen, A-11 alpha chain)
- A0A5F8A6E2
- RAB28 (RAB28, member RAS oncogene family)
- LOC106996081 (patr class I histocompatibility antigen, A-126 alpha chain-like)
- RAB10 (RAB10, member RAS oncogene family)
- LOC694372 (class I histocompatibility antigen, Gogo-B*0103 alpha chain-like)
- LOC720309 (class I histocompatibility antigen, Gogo-B*0101 alpha chain-like)
- LOC720132
- ANXA3 (annexin A3)
- A0A5F8AGU7
- LOC106995452 (saoe class I histocompatibility antigen, A alpha chain-like)
- MAMU-AG (major histocompatibility complex, class I, AG)
- TLR7 (toll like receptor 7)
- LOC722711 (popy class I histocompatibility antigen, alpha chain E)
- LOC714964 (HLA class I histocompatibility antigen, B-67 alpha chain-like)
- MAMU-B (MHC class I antigen)
- SLC15A2 (solute carrier family 15 member 2)
- LOC100426197 (class I histocompatibility antigen, Gogo-B*0101 alpha chain)
- MAMU-E (major histocompatibility complex, class I, E)
- PIKFYVE (phosphoinositide kinase, FYVE-type zinc finger containing)
- MAMU-I (major histocompatibility complex, class I, I)
- MPEG1 (macrophage expressed 1)
- ATP6V0D2 (ATPase H+ transporting V0 subunit d2)
- H9H2Y6
- ATP6V0D1 (ATPase H+ transporting V0 subunit d1)
- INPP5B (inositol polyphosphate-5-phosphatase B)
- DNM3 (dynamin 3)
